Organism: Mus musculus
Source: Mouse Genome Informatics, Mammalian Phenotype annotations of single-gene genotypes

Genes whose perturbation gives this phenotype (3):
- Ctf1 (cardiotrophin 1): Ctf1<tm1Msd>/Ctf1<tm1Msd> PMID:21803294
- Esrra (estrogen related receptor, alpha): Esrra<tm1Vgi>/Esrra<tm1Vgi> PMID:17229846
- Prkg1 (protein kinase, cGMP-dependent, type I): Prkg1<tm1Hfm>/Prkg1<tm1Hfm> PMID:19952371

Phenotype: decreased fat cell mitochondrial DNA content
less than expected amount of DNA contained within the mitochondria of an adipocyte
Identifier: MP:0014396
Synonyms: decreased adipocyte mitochondrial genome size; decreased lipocyte mtDNA amount; reduced fat cell mitochondrial DNA content
Parent terms: is a decreased mitochondrial DNA content; is a abnormal fat cell mitochondrial morphology
